Organism: Homo sapiens
Source: DGIdb

Targets (4):
- KDM5B (lysine demethylase 5B): inhibitor; GuideToPharmacology
- KDM5C (lysine demethylase 5C): inhibitor; GuideToPharmacology
- KDM6A (lysine demethylase 6A): inhibitor; GuideToPharmacology
- KDM6B (lysine demethylase 6B): inhibitor; GuideToPharmacology

Compound: GSK-J4
